Organism: Caenorhabditis elegans
Source: WormEnrichr library Anatomic Associations WormBase 2018
Set type: genes associated with an anatomical structure

Genes (29):
- arl-13 (ADP-ribosylation factor-like protein 13B)
- arl-6 (ADP-ribosylation factor-like protein 6)
- atp-2 (ATP synthase subunit beta, mitochondrial)
- bbs-1 (BBSome complex member BBS1)
- bbs-2 (BBSome complex member bbs-2)
- bbs-5 (BBSome complex member bbs-5)
- bbs-8 (Tetratricopeptide repeat protein 8)
- che-13 (Intraflagellar transport protein che-13)
- che-2 (WD_REPEATS_REGION domain-containing protein)
- cwp-5 (Coexpressed With Polycystins)
- eat-20 (Abnormal pharyngeal pumping eat-20)
- ida-1 (Receptor-type tyrosine-protein phosphatase-like ida-1)
- ins-2 (putative insulin-like peptide beta-type 2)
- klp-6 (Kinesin-like protein)
- ldb-1 (LIM domain-binding protein 1;LIM interaction domain-containing protein)
- lov-1 (Location of vulva defective 1)
- mab-20 (Semaphorin-2A)
- mab-3 (Protein male abnormal 3)
- mec-6 (Mechanosensory abnormality protein 6)
- nphp-1 (Nephrocystin-1-like protein)
- nphp-4 (uncharacterized protein)
- osm-12 (BBSome complex member bbs-7)
- osm-5 (Intraflagellar transport protein 88 homolog)
- osm-9 (Ion transport domain-containing protein)
- pkd-2 (Polycystin-2)
- sop-3 (Mediator complex subunit 1;Mediator of RNA polymerase II transcription subunit 1.1)
- stam-1 (Signal transducing adapter molecule 1)
- ten-1 (EGF-like domain-containing protein;Teneurin-1;Tox-GHH domain-containing protein)
- unc-130 (Forkhead box protein unc-130)

Set: R9BL(WBbt:0003968)
